GO term: cytokine receptor activity
Species: Drosophila melanogaster
Database: Gene Ontology annotations
Description: Combining with a cytokine and transmitting the signal from one side of the membrane to the other to initiate a change in cell activity.
Identifier: GO:0004896
Parent terms: is a transmembrane signaling receptor activity; is a immune receptor activity
Aspect: molecular function
Evidence codes: IDA direct assay; IEA electronic annotation; IGI genetic interaction; IMP mutant phenotype

Genes annotated directly (3):
- Tl (Toll): enables, IMP (part of Toll signaling pathway) PMID:12872120
- dome (domeless): enables, IGI with upd1 PMID:11696329; IGI with upd1 (part of cell surface receptor signaling pathway via JAK-STAT) PMID:16277982; IGI with upd2 (part of cell surface receptor signaling pathway via JAK-STAT) PMID:16277982; IDA (has input upd1) PMID:17855388; 1 more
- et (eye transformer): enables, IEA
